GO term: response to 11-deoxycorticosterone
Species: Rattus norvegicus
Database: Gene Ontology annotations
Description: Any process that results in a change in state or activity of a cell or an organism (in terms of movement, secretion, enzyme production, gene expression, etc.) as a result of a 11-deoxycorticosterone stimulus.
Identifier: GO:1903496
Parent terms: is a response to mineralocorticoid; is a response to alcohol; is a response to ketone
Aspect: biological process
Evidence codes: IBA biological aspect of ancestor; IDA direct assay

Genes annotated directly (2):
- Hdac8 (histone deacetylase 8): involved in, IDA PMID:23868068
- Csn1s1 (casein alpha s1): involved in, IBA
